GO term: hair follicle development
Species: Bos taurus
Database: Gene Ontology annotations
Description: The process whose specific outcome is the progression of the hair follicle over time, from its formation to the mature structure. A hair follicle is a tube-like opening in the epidermis where the hair shaft develops and into which the sebaceous glands open.
Identifier: GO:0001942
Parent terms: is a hair cycle process; is a animal gross anatomical part developmental process; part of skin epidermis development
Child terms with annotated genes: hair follicle morphogenesis (8); hair follicle placode formation (1)
Aspect: biological process
Evidence codes: IEA electronic annotation; ISS sequence or structural similarity

Genes annotated directly (5):
- INHBA (inhibin subunit beta A): involved in, ISS; IEA
- WNT10A (Wnt family member 10A): involved in, IEA
- APCDD1 (APC down-regulated 1): involved in, IEA
- TGFB2 (transforming growth factor beta 2): involved in, ISS
- ALX4 (ALX homeobox 4): involved in, IEA

Further genes annotated to more specific terms (8):
- DSC1 (desmocollin 1)
- HDAC1 (histone deacetylase 1)
- KRT17 (keratin 17)
- KRT25 (keratin 25)
- KRT27 (keratin 27)
- KRT28 (keratin 28)
- KRT71 (keratin 71)
- RHBDF2 (rhomboid 5 homolog 2)
